HP_OPPORTUNISTIC_INFECTION
Homo sapiens, MSigDB 2026.2.Hs, Human Phenotype Ontology

Opportunistic infection. An infection that is caused by a pathogen that would generally not be able to cause an infection in a host with a normal immune system. Such pathogens take advantage of the opportunity, so to speak, that is provided by a weakened immune system. [https://orcid.org/0000-0002-0736-9199]

Exact source: HP:0031690

Members (102):
- ADA (adenosine deaminase)
- AIRE (autoimmune regulator)
- AK2 (adenylate kinase 2)
- AMOTL1 (angiomotin like 1)
- AP3B1 (adaptor related protein complex 3 subunit beta 1)
- BTD (biotinidase)
- C1QB (complement C1q B chain)
- CARD11 (caspase recruitment domain family member 11)
- CARD9 (caspase recruitment domain family member 9)
- CD247 (CD247 molecule)
- CD28 (CD28 molecule)
- CD3D (CD3 delta subunit of T-cell receptor complex)
- CD3E (CD3 epsilon subunit of T-cell receptor complex)
- CD3G (CD3 gamma subunit of T-cell receptor complex)
- CD40LG (CD40 ligand)
- CEACAM3 (CEA cell adhesion molecule 3)
- CEACAM6 (CEA cell adhesion molecule 6)
- CFTR (CF transmembrane conductance regulator)
- CIITA (class II major histocompatibility complex transactivator)
- CLCA4 (chloride channel accessory 4)
- CORO1A (coronin 1A)
- CTLA4 (cytotoxic T-lymphocyte associated protein 4)
- CYBA (cytochrome b-245 alpha chain)
- CYBB (cytochrome b-245 beta chain)
- DCLRE1C (DNA cross-link repair 1C)
- DCTN4 (dynactin subunit 4)
- DOCK2 (dedicator of cytokinesis 2)
- DOCK8 (dedicator of cytokinesis 8)
- EDNRA (endothelin receptor type A)
- ELANE (elastase, neutrophil expressed)
- FOXN1 (forkhead box N1)
- GCLC (glutamate-cysteine ligase catalytic subunit)
- GJB2 (gap junction protein beta 2)
- GJB6 (gap junction protein beta 6)
- GSTM3 (glutathione S-transferase mu 3)
- HFE (homeostatic iron regulator)
- HMOX1 (heme oxygenase 1)
- IGHG2 (immunoglobulin heavy constant gamma 2 (G2m marker))
- IGKC (immunoglobulin kappa constant)
- IKBKB (inhibitor of nuclear factor kappa B kinase subunit beta)
- IKBKG (inhibitor of nuclear factor kappa B kinase regulatory subunit gamma)
- IL12RB1 (interleukin 12 receptor subunit beta 1)
- IL17RA (interleukin 17 receptor A)
- IL17RC (interleukin 17 receptor C)
- IL21R (interleukin 21 receptor)
- IL2RA (interleukin 2 receptor subunit alpha)
- IL2RB (interleukin 2 receptor subunit beta)
- IL2RG (interleukin 2 receptor subunit gamma)
- IL7R (interleukin 7 receptor)
- IRF1 (interferon regulatory factor 1)
- IRF4 (interferon regulatory factor 4)
- ITPR3 (inositol 1,4,5-trisphosphate receptor type 3)
- JAK3 (Janus kinase 3)
- KCNN4 (potassium calcium-activated channel subfamily N member 4)
- KNSTRN (kinetochore localized astrin (SPAG5) binding protein)
- LAT (linker for activation of T cells)
- LCK (LCK proto-oncogene, Src family tyrosine kinase)
- MAGT1 (magnesium transporter 1)
- MAN2B2 (mannosidase alpha class 2B member 2)
- MBL2 (mannose binding lectin 2)
- MIF (macrophage migration inhibitory factor)
- MPEG1 (macrophage expressed 1)
- MVK (mevalonate kinase)
- NCF1 (neutrophil cytosolic factor 1)
- NCF2 (neutrophil cytosolic factor 2)
- NHEJ1 (non-homologous end joining factor 1)
- NHP2 (NHP2 ribonucleoprotein)
- PDCD1 (programmed cell death 1)
- PIK3CD (phosphatidylinositol-4,5-bisphosphate 3-kinase catalytic subunit delta)
- PIK3R1 (phosphoinositide-3-kinase regulatory subunit 1)
- PNP (purine nucleoside phosphorylase)
- RAG1 (recombination activating 1)
- RAG2 (recombination activating 2)
- REL (REL proto-oncogene, NF-kB subunit)
- RFX5 (regulatory factor X5)
- RFXANK (regulatory factor X associated ankyrin containing protein)
- RFXAP (regulatory factor X associated protein)
- RNF31 (ring finger protein 31)
- RORC (RAR related orphan receptor C)
- SERPINA1 (serpin family A member 1)
- SLC11A1 (solute carrier family 11 member 1)
- SLC26A9 (solute carrier family 26 member 9)
- SLC39A4 (solute carrier family 39 member 4)
- SLC6A14 (solute carrier family 6 member 14)
- SLC9A3 (solute carrier family 9 member A3)
- STAT1 (signal transducer and activator of transcription 1)
- STAT3 (signal transducer and activator of transcription 3)
- STK4 (serine/threonine kinase 4)
- STX1A (syntaxin 1A)
- TFRC (transferrin receptor)
- TGFB1 (transforming growth factor beta 1)
- TLR8 (toll like receptor 8)
- TNF (tumor necrosis factor)
- TPP2 (tripeptidyl peptidase 2)
- TRAC (T cell receptor alpha constant)
- TRAF3 (TNF receptor associated factor 3)
- TRAF3IP2 (TRAF3 interacting protein 2)
- WDR1 (WD repeat domain 1)
- ZAP70 (zeta chain of T cell receptor associated protein kinase 70)
- ZBTB24 (zinc finger and BTB domain containing 24)
- ZNF341 (zinc finger protein 341)
- ZNFX1 (zinc finger NFX1-type containing 1)
